Organism: Schizosaccharomyces pombe
Source: Gene Ontology annotations
Aspect: biological process
Evidence codes: EXP inferred from experiment; IBA biological aspect of ancestor; IDA direct assay; IEA electronic annotation; IGI genetic interaction; IMP mutant phenotype

Genes annotated directly (5):
- sin1 (MAP kinase-interacting protein Sin1): involved in, IMP PMID:10428959
- sty1 (mitogen-activated protein kinase Sty1): involved in, IDA PMID:10398679; IMP PMID:10398679; IMP (happens during cellular response to oxidative stress) PMID:11179424; IMP (happens during cellular response to oxidative stress) PMID:20919928; 7 more
- win1 (MAP kinase kinase kinase Win1): involved in, IMP PMID:16087744; IMP PMID:23389634; IGI with wis4 PMID:9321395; IMP PMID:9450957; 2 more
- wis1 (mitogen-activated protein kinase kinase Wis1): involved in, IDA PMID:10398679; EXP (happens during cellular response to oxidative stress) PMID:10749922; IMP PMID:23389634; IMP PMID:7501024; 6 more
- wis4 (MAP kinase kinase kinase Wis4): involved in, IMP PMID:16087744; IMP PMID:23389634; IGI with sty1 (happens during cellular hyperosmotic salinity response) PMID:9136929; IGI with wis1 PMID:9321395; 3 more

GO term: p38MAPK cascade
A MAPK cascade containing at least the p38MAPK (MAPK14) MAP kinase, or Hog1 in yeast. It starts with the activation of a MAP3K, and the consecutive activation of a MPK2K and of p38MAPK. The cascade can also contain an additional tier: the upstream MAP4K. The kinases in each tier phosphorylate and activate the kinases in the downstream tier. The p38MAPK cascade is activated by stress signals, including hyperosmolarity, as well as by G protein-coupled receptors, growth factors, and cytokines, and results in cellular responses such as cell proliferation, cell differentiation, apoptosis and inflammation.
Identifier: GO:0038066
Synonyms: p38 cascade; p38 MAPK cascade
Parent terms: is a MAPK cascade
